microRNA set: short-branched-chain-acyl-CoA dehydrogenase activity (GO:0016937)
Species: Mus musculus
Database: miEAA, GO Annotations indirect mature

microRNAs (3):
mmu-miR-136-5p, mmu-miR-362-5p, mmu-miR-758-3p
